Organism: Bos taurus
Source: Gene Ontology annotations
Aspect: biological process
Evidence codes: ISS sequence or structural similarity

Genes annotated directly (1):
- E2F8 (E2F transcription factor 8): involved in, ISS

GO term: cell cycle comprising mitosis without cytokinesis
A mitotic cell cycle in which mitosis is completed but cytokinesis does not occur, resulting in a cell containing multiple nuclei each with a chromosomal complement of the original ploidy (usually 2N).
Identifier: GO:0033301
Parent terms: is a mitotic cell cycle
